Signature: Oral_Hwang03_45genes
Species: Homo sapiens
Database: GeneSigDB
Description: Table 1. List of 45 discriminatory genes of oral epithelium cancer Asterisk marks indicate new genes found in this study  which are different from the genes in Alevizos et al. [4].
Tissue: Mouth
Study organism: Human
Platform: affy_HuGeneFL
Source paper: PMID 12618198, Table11

Genes (39):
- HSP90AA1 (heat shock protein 90 alpha family class A member 1)
- TYRO3 (TYRO3 protein tyrosine kinase)
- CTSL (cathepsin L)
- STIL (STIL centriolar assembly protein)
- ALDH3A2 (aldehyde dehydrogenase 3 family member A2)
- GPD1L (glycerol-3-phosphate dehydrogenase 1 like)
- KANK1 (KN motif and ankyrin repeat domains 1)
- KIFAP3 (kinesin associated protein 3)
- ALDH9A1 (aldehyde dehydrogenase 9 family member A1)
- TOMM34 (translocase of outer mitochondrial membrane 34)
- DHCR24 (24-dehydrocholesterol reductase)
- ERBB3 (erb-b2 receptor tyrosine kinase 3)
- FTL (ferritin light chain)
- CXCL2 (C-X-C motif chemokine ligand 2)
- DBI (diazepam binding inhibitor, acyl-CoA binding protein)
- CXCR2 (C-X-C motif chemokine receptor 2)
- RUNX1 (RUNX family transcription factor 1)
- CD1A (CD1a molecule)
- MX2 (MX dynamin like GTPase 2)
- PLAU (plasminogen activator, urokinase)
- COX5B (cytochrome c oxidase subunit 5B)
- TCF20 (transcription factor 20)
- KRT4 (keratin 4)
- CRYAB (crystallin alpha B)
- ZNF273 (zinc finger protein 273)
- FAT1 (FAT atypical cadherin 1)
- DNASE1L3 (deoxyribonuclease 1L3)
- TNR (tenascin R)
- MAOB (monoamine oxidase B)
- TPBG (trophoblast glycoprotein)
- PLA2G7 (phospholipase A2 group VII)
- MGLL (monoglyceride lipase)
- CYP2C9 (cytochrome P450 family 2 subfamily C member 9)
- NMU (neuromedin U)
- CKMT1A (creatine kinase, mitochondrial 1A)
- CES2 (carboxylesterase 2)
- LGALS7B (galectin 7B)
- CDH17 (cadherin 17)
- FGF8 (fibroblast growth factor 8)
